TBCD (Homo sapiens): relations recorded in MSigDB transcription factor motif sets

TBCD has its expression controlled by SP1; STAT5A; STAT6.